Compound: PD236101
Species: Homo sapiens
Database: Probes & Drugs

Targets (8):
- CHRNB4 (cholinergic receptor nicotinic beta 4 subunit): cellular pActivity 5.54
- CHRND (cholinergic receptor nicotinic delta subunit): biochemical pActivity 6.43
- CHRNA4 (cholinergic receptor nicotinic alpha 4 subunit): biochemical pActivity 7.7
- CHRNG (cholinergic receptor nicotinic gamma subunit): biochemical pActivity 6.43
- CHRNB2 (cholinergic receptor nicotinic beta 2 subunit): biochemical pActivity 7.7
- CHRNA3 (cholinergic receptor nicotinic alpha 3 subunit): cellular pActivity 5.54
- CHRNA1 (cholinergic receptor nicotinic alpha 1 subunit): biochemical pActivity 6.43
- CHRNB1 (cholinergic receptor nicotinic beta 1 subunit): biochemical pActivity 6.43
